Phenotype: Cleft lower alveolar ridge
Species: Homo sapiens
Database: Human Phenotype Ontology gene annotations
Identifier: HP:0009094
Synonyms: Cleft of lower gum ridge; Notch of lower alveolar ridge; Notch of lower gum ridge; Notch of mandibular alveolar ridge
Parent terms: is a Abnormal alveolar ridge morphology

Genes with this phenotype in their diseases (1):
- EIF4A3 (eukaryotic translation initiation factor 4A3): Richieri Costa-Pereira syndrome (OMIM:268305)
